# Dedifferentiated liposarcoma ORPHA:99970

Organism: Homo sapiens
Source: Enrichr library Orphanet Augmented 2021
Set type: genes associated with a disease
Resource: http://www.orphadata.org/

Genes (103):
CENPI FANCI PAICS CCNB1 DLGAP5 NEK2 HDAC2 CDC6 DEPDC1B KIF4A E2F7 WDHD1 CCT2 CHEK1 PRR11 CDC25A CENPF IGF2BP3 HMMR HELLS KIF18A BUB1 ECT2 KNL1 KIF2C
SUV39H2 MND1 EME1 ZWILCH POLQ PLK4 NPM1 IQGAP3 ERCC6L MEX3A CCNB2 CDC25C CDK1 BUB1B ARHGAP11A TYMS CIP2A RPSAP52 PBK ESPL1 CCT6A CENPN HASPIN SGO2 NUSAP1
GINS1 HMGA2 CLSPN EXO1 DTL RRM2 CDCA2 CENPA RAD51AP1 CCNA2 GINS4 KIF23 TRIP13 SKA3 PIMREG MELK GTSE1 ASPM FOXM1 AURKA BRIP1 CDK4 KIF14 CKAP2L BIRC5
DEPDC1 DSCC1 CENPE SHCBP1 KIF20A AURKB PPAT TPX2 MDM2 TTK SPDL1 PARPBP MAD2L1 NCAPG NUF2 HJURP PRC1 CDC20 TOP2A MCM10 KIF18B KPNA2 TICRR KIF11 FBXO5
DIAPH3 PTTG1 CEP55
